# GO0004435 phosphatidylinositol phospholipase c activity

Organism: Mus musculus
Source: miEAA, miRWalk GO mature

microRNAs (5):
mmu-miR-124-3p, mmu-miR-181a-5p, mmu-miR-24-3p, mmu-miR-34b-5p, mmu-miR-541-5p
